microphthalmia with limb anomalies
Homo sapiens, Alliance of Genome Resources disease annotations

A syndrome that is characterized by autosomal recessive inheritance of bilateral or unilateral clinical anophthalmia or microphthalmia and synostosis, syndactyly, oligodactyly and/or polydactyly that has material basis in homozygous mutation in the SMOC1 gene on chromosome 14q24.

Identifier: DOID:0060861
Synonyms: anophthalmia-syndactyly; anophthalmia-syndactyly syndrome; anophthalmia Waardenburg syndrome; Anophthalmos-syndactyly; anophthalmos with limb anomalies; MLA
Parent terms: is a autosomal recessive disease; is a Waardenburg syndrome
Evidence codes: IAGP association of genotype and phenotype; IEA electronic annotation

Associated genes (1):
- SMOC1 (SPARC related modular calcium binding 1): implicated, IAGP | implicated via orthology, IEA based on Smoc1 (Mmu)
